Gene-disease associations from all sources, text mining included, DisGeNET
Organism: Homo sapiens
Each line gives the genes, then the name.

LRP6, BCL2L14 -> CORONARY ARTERY DISEASE, AUTOSOMAL DOMINANT 2 (disorder)
IRS1, PON1 -> CORONARY ARTERY DISEASE, SUSCEPTIBILITY TO
NOS3 -> CORONARY ARTERY SPASM 1, SUSCEPTIBILITY TO
PON1 -> CORONARY ARTERY SPASM 2, SUSCEPTIBILITY TO
CD36 -> CORONARY HEART DISEASE, SUSCEPTIBILITY TO, 7
FRMD4A -> CORPUS CALLOSUM, AGENESIS OF, WITH FACIAL ANOMALIES AND CEREBELLAR ATAXIA
L1CAM -> CORPUS CALLOSUM, PARTIAL AGENESIS OF, X-LINKED
TUBB3 -> CORTICAL DYSPLASIA, COMPLEX, WITH OTHER BRAIN MALFORMATIONS 1
KIF5C -> CORTICAL DYSPLASIA, COMPLEX, WITH OTHER BRAIN MALFORMATIONS 2
KIF2A, DIMT1 -> CORTICAL DYSPLASIA, COMPLEX, WITH OTHER BRAIN MALFORMATIONS 3
TUBG1, RETREG3 -> CORTICAL DYSPLASIA, COMPLEX, WITH OTHER BRAIN MALFORMATIONS 4
TUBB2A -> CORTICAL DYSPLASIA, COMPLEX, WITH OTHER BRAIN MALFORMATIONS 5
TUBB -> CORTICAL DYSPLASIA, COMPLEX, WITH OTHER BRAIN MALFORMATIONS 6
TUBB2B -> CORTICAL DYSPLASIA, COMPLEX, WITH OTHER BRAIN MALFORMATIONS 7
CTNNA2 -> CORTICAL DYSPLASIA, COMPLEX, WITH OTHER BRAIN MALFORMATIONS 9
LAMC3, TBR1 -> CORTICAL MALFORMATIONS, OCCIPITAL
H6PD -> CORTISONE REDUCTASE DEFICIENCY 1
HSD11B1, HSD11B1-AS1 -> CORTISONE REDUCTASE DEFICIENCY 2
HRAS -> COSTELLO SYNDROME, SEVERE
AIFM1, HSPA9, LONP1 -> COWCHOCK SYNDROME
KLLN -> COWDEN SYNDROME 4
PIK3CA -> COWDEN SYNDROME 5
AKT1 -> COWDEN SYNDROME 6
SEC23B -> COWDEN SYNDROME 7
BRCA2, FANCD2, PSEN1, PTEN, KLLN -> COWDEN-LIKE SYNDROME (disorder)
CPT1A -> CPT1A ARCTIC VARIANT
WDR35, SPAG17 -> CRANIOECTODERMAL DYSPLASIA 2
IFT43, ANKH -> CRANIOECTODERMAL DYSPLASIA 3
WDR19, ANKH -> CRANIOECTODERMAL DYSPLASIA 4
VSX1 -> CRANIOFACIAL ANOMALIES AND ANTERIOR SEGMENT DYSGENESIS SYNDROME
TCF12 -> CRANIOSYNOSTOSIS 3
ERF -> CRANIOSYNOSTOSIS 4
ALX4 -> CRANIOSYNOSTOSIS 5, SUSCEPTIBILITY TO
ZIC1 -> CRANIOSYNOSTOSIS 6
SMAD6 -> CRANIOSYNOSTOSIS 7
SMAD6 -> CRANIOSYNOSTOSIS 7, SUSCEPTIBILITY TO
IL11RA, IL11 -> CRANIOSYNOSTOSIS AND DENTAL ANOMALIES
FGFR2 -> CRANIOSYNOSTOSIS, NONCLASSIFIABLE AUTOSOMAL DOMINANT
FGFR2 -> CRANIOSYNOSTOSIS, NONSYNDROMIC UNICORONAL
KLHL7 -> CRISPONI/COLD-INDUCED SWEATING SYNDROME 3
